Organism: Homo sapiens
Source: Harmonizome dataset GO Biological Process Annotations 2015
Set type: biological process

Genes (12):
AQP6 AQP5 AQP11 AQP9 MIP AQP8 AQP3 AQP7 AQP10 AQP2 AQP1 AQP4

Gene set: glycerol transport
The directed movement of glycerol into, out of or within a cell, or between cells, by means of some agent such as a transporter or pore. Glycerol is 1,2,3-propanetriol, a sweet, hygroscopic, viscous liquid, widely distributed in nature as a constituent of many lipids. (Gene Ontology, GO_0015793)
Link: http://amigo.geneontology.org/amigo/term/GO:0015793
